Organism: Homo sapiens
Source: Harmonizome dataset GWAS Catalog SNP-Phenotype Associations
Set type: phenotype
Association: gene-phenotype associations by manual GWAS curation
Measurement: genetic association by data aggregation from genome-wide association and other genetic association studies

Genes (17):
- LINC00620 (long independently transcribed non-coding RNA 620)
- PLCE1 (phospholipase C epsilon 1)
- KATNAL2 (katanin catalytic subunit A1 like 2)
- RXRG (retinoid X receptor gamma)
- GRM7 (glutamate metabotropic receptor 7)
- SPTLC3 (serine palmitoyltransferase long chain base subunit 3)
- ZNF285BP (zinc finger protein 285B, pseudogene)
- ITK (IL2 inducible T cell kinase)
- LOC101929380 (uncharacterized LOC101929380)
- CLOCK (clock circadian regulator)
- ERBB4 (erb-b2 receptor tyrosine kinase 4)
- CCDST (cervical cancer associated DHX9 suppressive transcript)
- IGF2BP3 (insulin like growth factor 2 mRNA binding protein 3)
- FUNDC1 (FUN14 domain containing 1)
- LOC101927342 (uncharacterized LOC101927342)
- NRXN1 (neurexin 1)
- DENND1A (DENN domain containing 1A)

Gene list: Personality dimensions
The characteristics in behavior that a certain person has. (Experimental Factor Ontology, EFO_0004365)
Link: https://www.ebi.ac.uk/gwas/search?query=Personality dimensions
